ZNF567 (Homo sapiens): relations recorded in curated interaction databases

ZNF567 interacts with C9orf72 (IntAct) [PMID 29950492]; CBX3 (BioGRID) [PMID 34079125]; CUL3 (BioGRID) [PMID 35563538]; DDX39A (BioGRID) [PMID 32393512]; FAM9B (IntAct/BioGRID) [PMID 25416956]; H3-3A (BioGRID) [PMID 36089195]; H3-3B (BioGRID) [PMID 36089195]; HSPD1 (IntAct/BioGRID) [PMID 30021884]; MAP3K20 (IntAct/BioGRID/HPRD) [PMID 16189514, 21516116, 25416956, 31515488, 32296183]; PCBD1 (IntAct/BioGRID) [PMID 20211142]; TRIM28 (BioGRID) [PMID 35271311]; VIRMA (BioGRID) [PMID 29507755].